internal N(7)-methylguanine-containing RNA reader activity
Gallus gallus, Gene Ontology annotations

A protein adaptor that recognizes and binds an RNA molecule modified by N(7)-methylguanine (m7G), a modification present at internal sites of mRNAs and some non-coding RNAs.

Identifier: GO:0160089
Parent terms: is a protein-RNA adaptor activity
Aspect: molecular function
Evidence codes: IEA electronic annotation

Genes annotated directly (1):
- QKI (QKI, KH domain containing RNA binding): enables, IEA
